Organism: Homo sapiens
Source: Enrichr library Virus-Host PPI P-HIPSTer 2020
Set type: human proteins that interact, or are predicted to interact, with a virus or viral protein
Resource: http://phipster.org/

Genes (15):
ATM, GRB2, RB1, RBL1, RBL2, SFN, SRC, STAT1, STAT3, YWHAB, YWHAE, YWHAG, YWHAH, YWHAQ, YWHAZ

Set: Cowpox virus CPXV117 protein (gene: CPXV117 CDS)
